# encephalopathy due to defective mitochondrial and peroxisomal fission 1

Organism: Xenopus tropicalis
Source: Alliance of Genome Resources disease annotations
Evidence codes: IEA electronic annotation

A syndrome that has material basis in heterozygous mutation in the DNM1L gene, and is characterized by delayed psychomotor development and has symptom hypotonia that may lead to death in childhood.

Associated genes (1):
- dnm1l (dynamin 1-like): implicated via orthology, IEA based on DNM1 (Sce), DNM1L (Hsa), Drp1 (Dme)

Identifier: DOID:0070347
Synonyms: DNM1L-RELATED MITOCHONDRIAL DISORDERS; EMPF; EMPF1; ENCEPHALOPATHY, LETHAL, DUE TO DEFECTIVE MITOCHONDRIAL PEROXISOMAL FISSION 1; lethal encephalopathy due to defective mitochondrial and peroxisomal fission; lethal encephalopathy due to defective mitochondrial and peroxisomal fission 1
Parent terms: is a syndrome; is a Encephalopathy due to Defective Mitochondrial and Peroxisomal Fission
